# IFN-gamma pathway

Organism: Mus musculus
Source: NCI-Nature Pathway Interaction Database, Enrichment Map gene sets
Note: members projected from human orthologs

Genes (40):
Akt1, Camk2a, Camk2b, Camk2d, Camk2g, Casp1, Cbl, Cebpb, Crebbp, Crkl, Dapk1, Ep300, Ifng, Ifngr1, Il1b, Irf1, Irf9, Jak1, Jak2, Map2k1, Map3k1, Map3k11, Mapk1, Mapk3, Mtor,
Pias1, Pias4, Pik3ca, Pik3r1, Prkcd, Ptges2, Ptpn11, Ptpn2, Rap1a, Rap1b, Rapgef1, Smad7, Socs1, Stat1, Stat3
